GO term: cellular response to cobalt ion
Species: Gallus gallus
Database: Gene Ontology annotations
Description: Any process that results in a change in state or activity of a cell (in terms of movement, secretion, enzyme production, gene expression, etc.) as a result of a cobalt ion stimulus.
Identifier: GO:0071279
Parent terms: is a response to cobalt ion; is a cellular response to metal ion
Aspect: biological process
Evidence codes: IEA electronic annotation

Genes annotated directly (1):
- BNIP3 (BCL2 interacting protein 3): involved in, IEA
